# Rothmund-Thomson syndrome

Organism: Rattus norvegicus
Source: Rat Genome Database disease ontology annotations
Evidence codes: ISO sequence orthology; ISS sequence or structural similarity

A skin disease characterized by poikiloderma, congenital bone defects, and an increased risk of osteosarcoma in childhood and skin cancer later in life that has material basis in homozygous or compound heterozygous mutation in the DNA helicase gene RECQL4 on chromosome 8q24.

Genes annotated directly (1):
- Recql4 (RecQ like helicase 4): ISO from ClinVar PMID:10319867; ISO PMID:10678659; ISO from CTD PMID:18616953; 1 more

Further genes annotated to more specific terms (1):
Anapc1

Identifier: DOID:2732
Synonyms: congenital poikiloderma; poikiloderma congenitale; poikiloderma congenitale of Rothmund-Thomson; poikiloderma congenitales; poikiloderma of Rothmund Thomson; Rothmund-Thomson poikiloderma
Parent terms: is a syndrome; is a Skin Abnormalities; is a Infant, Newborn, Diseases; is a Genetic Skin Diseases; is a DNA Repair-Deficiency Disorders
Child terms with annotated genes: rapadilino syndrome (1); Rothmund-Thomson Syndrome Type 1 (1); Rothmund-Thomson Syndrome Type 2 (2)
